# ZNF865 (zinc finger protein 865)

Organism: Homo sapiens
Source: ChEA3 tissue library, urinary
Content: genes co-expressed with the factor in samples of this tissue

Co-expressed genes (300):
ZNF579, REXO1, ZNF787, SCAF1, MED25, FBRSL1, IRF2BP1, PRR12, CIC, BICRA, ARHGAP39, FBRS, PAK4, FIZ1, TSC22D4, BTBD2, TESK1, MAP2K7, ABHD17A, RFX1, MAP3K10, CSNK1G2, MLLT1, ARHGDIA, DOT1L,
GRIN3B, ZFPM1, CBARP, CEP170B, CC2D1A, DVL1, INTS1, ZDHHC8, TCF3, WIZ, SH2B2, TNRC18, PRKCSH, CAPN15, TMEM259, CAMSAP3, XAB2, OTUD5, MEX3D, POLRMT, ADAT3, PRR7, SCRIB, MYPOP, ZNF316,
FZR1, ZNF784, ZC3H3, PTPN23, MAP1S, RAB11B, EVI5L, SAMD1, NACC1, MED16, PRRC2A, MEPCE, PIAS4, SOX12, STK11, SART1, PPP6R1, FOXP4, TMEM240, ATG2A, PIK3R2, CRTC1, ABHD8, NCOR2, ZNF580,
RAVER1, STRN4, DCAF15, USP20, TRAPPC14, DYRK1B, FASTK, LMF2, GMEB2, TPRN, PITPNM1, MBD3, CHERP, NR2F6, SETD1B, GSK3A, PIP5K1C, NRTN, ZBTB7A, USF2, LEMD2, SSBP4, ZBTB17, FBXL19, DRD4,
KLF16, ZMIZ2, DUSP8, KLC2, HSF1, ZNF628, RXRB, PEX6, ZSWIM9, SKI, LRFN3, CTU1, GPR137, INPPL1, NELFB, BAG6, CLASRP, TMEM201, SETD1A, ZNF574, ZNF777, TYK2, REPIN1, ZNF282, ZNF444,
APC2, SBF1, MEGF8, SF3A2, CASKIN1, CPSF1, SBNO2, ZC3H4, TAF6L, MTSS2, CBX4, INTS15, ZNF358, FOXD1, TBKBP1, TIGD5, CBX8, FRAT1, MED26, GIT1, KMT2B, MAP7D1, RNF208, PHRF1, ATG4D,
ZNF219, ZNF646, RCE1, PCIF1, PIDD1, CTXN1, ATP13A1, RING1, AJM1, MTA1, OGFR, RAB40C, DENND4B, NPDC1, AP3D1, CIZ1, RP11-261C10.7, UBALD2, SPPL2B, ANO8, ATN1, HMG20B, MAPK7, AP2A1, SUPT5H,
RFNG, RBM10, SIRT6, ZNF775, NDOR1, RNF31, DDX54, TMUB1, SNAPC4, MEN1, SYMPK, MBD6, FAM171A2, SIN3B, TMEM94, KIAA2013, HCFC1, RELA, AXIN1, ZNF296, PCSK4, ABCD1, MAP2K2, GLI4, PCED1A,
PELP1, ATXN2L, ERF, ZNF837, CDK11B, AKT1S1, UPF1, AC129492.1, GNA11, CRTC2, FSCN2, ZBTB22, GPSM1, CNOT3, SDF4, CTDP1, TAF6, DUS3L, BRAT1, ULK1, ZNF524, SF1, CENPB, SIX5, VPS37C,
TBL3, SHARPIN, PPP1R26, ZNF414, DHX34, GNL1, HSPBP1, NAT14, PRR36, SYVN1, CACTIN, FGD1, LSM14B, LRRC73, FBXL14, EBF4, P2RY11, PPP1R12C, RTN4R, CASKIN2, PEX14, ADGRL1, SPINDOC, ZNF598, PCNX3,
ZNF703, METRN, CAPN10, GIGYF1, LONP1, CTBP1, SELENOO, YIPF2, DOHH, CPTP, ZER1, SPSB3, TELO2, ARAF, INAFM1, CLSTN1, FKBP8, MAF1, MIDN, TLNRD1, LRCH4, BRD4, TRIM28, LMTK1, PTMS,
PPDPF, STARD3, YJU2B, TAF1C, SLC75A1, PRR18, LRRC26, FOXO6, CCDC61, ZNF653, SREBF2, PLEKHM2, HDAC10, FUZ, GNB2, MOSPD3, SRF, AC002310.11, CPLANE2, TSSK6, ELL, AGAP3, BRF1, KHSRP, ANKRD11
